GO term: L-histidinol-phosphate:2-oxoglutarate transaminase activity
Species: Pseudomonas aeruginosa PAO1
Database: Gene Ontology annotations
Description: Catalysis of the reaction: L-histidinol-phosphate + 2-oxoglutarate = 3-(imidazol-4-yl)-2-oxopropyl phosphate + L-glutamate.
Identifier: GO:0004400
Synonyms: histidinol-phosphate aminotransferase activity; histidinol-phosphate transaminase activity
Parent terms: is a amino acid transaminase activity
Aspect: molecular function
Evidence codes: IEA electronic annotation

Genes annotated directly (2):
- hisC2 (histidinol-phosphate aminotransferase): enables, IEA
- hisC1 (histidinol-phosphate aminotransferase): enables, IEA
